Organism: Homo sapiens
Source: Enrichr library Rare Diseases AutoRIF ARCHS4 Predictions
Set type: genes associated with a disease
Resource: https://amp.pharm.mssm.edu/geneshot/

Genes (200):
ABCA2, ABL1, ACAP3, ACTN4, ADCY6, ADD1, ADGRA2, ADGRL1, AGPAT3, AKT1, AKT1S1, ANKRD52, AP3D1, APP, ARF3, ARHGAP35, ARHGEF12, ARHGEF17, ARHGEF25, ASPNAT, ATN1, ATP1A1, ATP1B1, ATP2A2, BCAR1,
BCL2L2, BCL9L, BLTP2, BTBD2, C1orf115, CAPNS1, CCDC85C, CD151, CD81, CDC42BPB, CDC42EP1, CENPB, CEP170B, CHPF, CIC, CLIP2, CLPTM1, CLUH, CMTM4, CNOT12, COBL, COL16A1, CSRP1, CTIF, CUEDC1,
DAB2IP, DAG1, DCTN1, DNAJB2, DVL1, DVL3, DYNC1H1, DYNLL2, EEF1A2, EHD2, EIF4G1, EPB41L3, EPN1, ERGIC1, FAM168A, FAM168B, FGFRL1, GCM2, GIPC1, GNB1, GPC1, GTF3C1, HCN2, HDLBP, HECTD4,
HIPK2, HUWE1, INF2, INPP5J, INPPL1, INTS1, ITPK1, KIF1C, KLC2, LAMB2, LRP1, LRP3, LRP5, LTBP3, LYNX1, LZTS2, MAP4, MAPK8IP1, MEGF8, MGAT4B, MICAL3, MINK1, MLLT1, MPRIP, MTCL2,
MTSS2, MXD4, MXRA7, MYH14, MYO1C, MYO1D, NACC1, NACC2, NBL1, NCOR2, NDRG2, NDST1, NEURL1B, NFE2L1, NFIC, NHSL3, NIBAN2, NUCB1, NUMA1, OGDH, PACS2, PAX1, PC, PHLDB1, PIK3R2,
PIP5K1C, PKD1, PKD1P1, PLCB3, PLEKHG5, PLXNB2, PLXNB3, PRKACA, PRR12, PRRC2A, PRRC2B, PRUNE2, PTMS, PTPA, PTPN11, PTPN23, PTPRF, RAB11FIP5, RAB5B, RAI1, RAPGEF5, RARRES2, RERE, RNF187, RP11-958N24.1,
SBF1, SCAF1, SCRIB, SEC16A, SEC61A1, SELENON, SETD7, SH3GLB2, SH3PXD2A, SIN3B, SKI, SLC12A4, SLC25A23, SLC4A2, SNX33, SORBS3, SPTAN1, SPTBN1, SPTBN2, SRCAP, SRRM2, SYNPO, SYT7, TAOK2, TBC1D9B,
TEF, THRA, TIMP2, TLE5, TMEM184B, TNPO2, TNRC18, TNS2, TOM1L2, TRIM8, TRIO, TSPAN9, UPF1, VWA1, ZBED10P, ZBTB4, ZBTB47, ZC3H7B, ZCCHC24, ZER1, ZHX3, ZMIZ2, ZNF358, ZNF664, ZSWIM8

Set: Marshall-Smith syndrome
